Organism: Schizosaccharomyces pombe
Source: Gene Ontology annotations
Aspect: biological process
Evidence codes: IMP mutant phenotype

Genes annotated directly (1):
- byr1 (MAP kinase kinase Byr1): involved in, IMP PMID:3042386

Further genes annotated to more specific terms (1):
- dma1 (mitotic spindle checkpoint ubiquitin ligase Dma1)

GO term: regulation of ascospore formation
Any process that modulates the frequency, rate or extent of ascospore formation. An example of this process is found in Saccharomyces cerevisiae.
Identifier: GO:0034307
Parent terms: is a regulation of cell cycle process; is a regulation of sexual sporulation resulting in formation of a cellular spore; is a regulation of cell development
Regulates: regulates ascospore formation
Child terms with annotated genes: positive regulation of ascospore formation (1)
